AAG codon-amino acid adaptor activity
Candida albicans SC5314, Gene Ontology annotations

A triplet codon-amino acid adaptor activity that recognizes an AAG codon.

Identifier: GO:0033444
Parent terms: is a triplet codon-amino acid adaptor activity
Aspect: molecular function
Evidence codes: ISM sequence model

Genes annotated directly (2):
- tK(CUU)1 (tRNA-Lys): enables, ISM PMID:9023104
- tK(CUU)2 (tRNA-Lys): enables, ISM PMID:9023104
